# NFIC (nuclear factor I C)

Organism: Homo sapiens
Source: ChEA3 tissue library, cervix
Content: genes co-expressed with the factor in samples of this tissue

Co-expressed genes (300):
FOXP4, MLLT1, NCOR2, EPN1, MEF2D, AP2A1, SH3GL1, ZNF787, BRD4, SCAF1, GATAD2A, NHERF2, TAF6, CRTC1, ZMIZ2, SAMD4B, BAP1, ATXN2L, PRKACA, PRRC2A, FBRSL1, ZNF865, CIZ1, SEPTIN9, GNB2,
CSNK1G2, GAK, PRR12, MAP2K2, MBD6, HSPB1, SMARCA4, RPL28, NELFB, CCDC97, KHSRP, G6PD, FKBP8, FLOT2, PITX1, ADCY7, CHERP, PKN1, PIP5K1C, SLC25A23, FBRS, POM121C, PACS2, FGFRL1, BRD3,
SNRNP70, TSC2, TKT, PTPN23, LRP5, ZBTB7A, GNA11, CREBBP, CUX1, DGKZ, NHSL3, ELF4, PLD3, STRN4, PACS1, PRKCSH, BTBD2, KCNAB2, ADGRE5, CCDC85B, EMC10, RASIP1, SEMA3F, SH2B2, PDK2,
SRCAP, WHRN, ACTN4, MAD1L1, WIZ, SSBP3, PTBP1, NHERF1, GLIS2, PPP6R1, HCFC1, DPP9, UBXN6, KLC2, PRCC, FURIN, SHKBP1, JADE2, PIAS4, CXXC5, MED25, CTDSP1, RAB11B, STXBP2, MXD4,
LIG1, GTF2IRD1, PIK3R2, TCF3, IQCE, HNRNPUL1, DOT1L, KCTD15, GLYR1, SNX8, ARHGAP1, RAVER1, PHRF1, NAPA, ZBTB7B, RP11-977G19.10, MAP2K7, PMF1, MAML1, FZR1, PGAP6, SP2, CTBP1, TP53, ASPHD1,
UBE2S, RBM42, HR, MGAT4B, RP11-514P8.6, WNK2, GPC1, ARHGEF1, ISOC2, MICALL2, RAD23A, HPCAL1, KIF1C, ABCD1, PITPNM1, NUCB1, COPE, UBAP2L, MED24, ZNF282, ZNF358, DCTN1, ABL1, ATAD3A, OGDH,
LMNA, GZMM, MAP1S, PTOV1, DDX54, NPRL3, RNF40, CSK, ZYX, EMP3, TBC1D13, FARSA, POLD1, SDF4, PTMS, SLC25A6, PMVK, CNOT3, NACC1, PFKL, KDM4B, PPDPF, CARM1, LTBP4, ZNF219,
CCAR2, MED12, NIBAN2, BAG6, U2AF2, SAMD1, DAP, INF2, SKI, RNPEPL1, NUMBL, UBALD2, PSKH1, EEF2, CDC42EP1, RASA3, PPP1R14B, BRPF3, NDUFB7, B4GALT1, TBC1D9B, PPP2R1A, ZNF703, VEGFB, PGLS,
SF3A2, PI4KB, MZT2B, HCN2, POLD2, TMEM86B, PPAN-P2RY11, INTS1, PCGF2, CDKN2A, TECR, ZC3H18, ATN1, CIC, SLC37A1, MTA1, EEFSEC, RNF187, KDM3B, PEX6, CRTC2, CYBA, GTPBP6, RAB5C, MARK2,
CACTIN, PFN1, ZFAND3, CLPTM1, PDLIM7, ARID1A, SF1, FOXK1, SYMPK, NGEF, RAPGEF1, RAI1, PRKCA, SIRT6, IDH3G, CYB5R3, DNAAF5, DEAF1, TRAF7, FSCN1, BBLN, AP3D1, FOXM1, PLPPR2, UNC13D,
MAP4, UPF1, EMD, GALNT2, PLCD3, BICRA, POLR2L, KMT2B, PRPF19, MYBL2, POLR2A, NUDT1, ARHGDIA, B3GAT3, DVL3, RFX1, INCENP, TWF2, CAPNS1, FMNL1, DAZAP1, EVA1C, CDKN2C, KLF13, CYP2W1,
PWWP2B, TCEA2, ZNF444, MSLNL, SF3A1, CCDC124, RNF44, IRAK1, JUND, NCSTN, ZMIZ1, GPI, MTSS2, TMEM201, SH2B1, PRKRIP1, RPL8, FHL3, ENG, SF3B4, RREB1, AC068134.10, HSPG2, ARF1, BCL9L
